Organism: Mus musculus (genes given as human orthologs)
Source: Harmonizome dataset Allen Brain Atlas Adult Mouse Brain Tissue Gene Expression Profiles
Set type: tissue
Association: gene-tissue associations by differential expression of gene across tissues
Measurement: gene expression by in situ hybridization

High expression (533):
CHAF1A, CWC25, DNAJC16, KIF17, RPS23, TGFBR1, KRT34, LARS2, AAMP, SMAD2, GPR62, GPR35, RBL1, UGT1A4, RNF128, SLC25A38, CCT7, PCDH17, ISL2, PCBD1, PCTP, PKP3, C19orf53, MSRB2, SLC12A4,
GLO1, NMRK1, SCN7A, NDFIP1, RAD51B, IL17F, ENTPD1, SPON2, BSPRY, GRAMD1A, BRD1, ATP2C2, IDO2, ACSS1, ZMYND19, ARMC3, B3GNT3, ALPI, MBD6, BAG2, HDC, IAH1, DAXX, DCXR, PLPP5,
CMTR1, HPX, CLCF1, ZFR, LEPR, ANKS6, PRSS50, CLDN12, NTAN1, ZC2HC1B, ZHX1, EMILIN1, FOSL2, PIGL, OR6S1, PHOSPHO2, C9orf40, ABCC9, GTF3C2, PCCA, GASK1A, IL7R, PDILT, IL6R, MUC13,
MRGPRE, DUSP19, JPT1, FEZF1, CBY3, EXOC7, NKAIN2, LIN28B, PDIA2, ARHGAP24, LRCH1, FGF3, ADAMTS8, GALNS, BSX, MEIOC, PMCH, ITM2A, BPIFB1, PFDN5, NKG7, FOXM1, MKNK1, MEGF6, LRRN4CL,
MAIP1, RPN2, TBXAS1, CDK18, PIK3IP1, MAP3K8, TOX4, TMEM183A, LRRC58, MYCBPAP, BEX4, WDR6, CD300E, UCK2, SLC1A4, CFDP1, DCAF12, FAM114A2, TOP3A, TENT5A, BCS1L, BHLHA15, PNMA3, NIT2, SHD,
SLC16A10, CDK20, DES, IRGQ, URI1, GPC4, WIF1, WEE2, SLC49A4, NAGS, RAB27B, PRPSAP2, TAS2R42, CD200, TTC3, NUBPL, TEKT4, CCDC138, CFAP58, SETDB2, ADCK5, MEPCE, NR2E3, CRYBG2, TAGLN2,
GHRHR, STK25, ATG7, BCAP29, MPO, ZBTB5, TSPAN12, RALB, ADRA2A, NPDC1, TMEM247, TRHDE, LOXL3, GTF2A1L, MCFD2, SPATA4, EYA4, RNASE4, ITGA10, COL6A6, GUCD1, KIF2C, TRNT1, ATG10, LCN8,
ASB4, A1BG, HINT3, RMDN2, ISM1, EPCIP, NUP155, ADCYAP1, SPEM2, LUC7L, ZMYM5, FGF20, FBLN1, RD3, SLC5A2, GSTZ1, IGF2, CYP2E1, RPS26, RBM4, CNPY4, PLSCR1, SLAMF1, BRWD1, CST7,
ZNF410, FKBP6, HEMGN, PLA2G1B, TIMCC, SYPL2, FBXL4, TMED10, SEMA4A, FIBP, GBP6, NENF, AKAP8L, DONSON, CCDC93, LDOC1, LTB4R, CMKLR2, XPC, CNPY3, USP50, SLC9A6, YTHDF2, NME3, DPEP2,
MYG1, CCDC68, MAGED1, CD8B, CAPN9, SMC2, BMAL2, CORO1C, IQCE, SENP6, TEAD2, DEPDC1, TMEM168, AFF4, D2HGDH, PLCD1, PIGY, PAM, HACL1, RAB23, ZBTB24, RNF135, PCDHGC4, DOCK6, CEP68,
ZC3H8, ATXN1, RESP18, SGSM1, WNT6, HCRT, ARL10, PRND, AXIN1, TNFRSF17, SLC7A5, ZNF202, NR1H3, CLU, CYP39A1, MAPT, RAB27A, C1orf146, LIN9, UCP1, ZNF275, MATR3, PNMA8B, CMIP, RIPK3,
ENOX2, FRG1, MARCO, NPL, GAN, WDR1, KRCC1, CINP, USE1, SMPD2, RPL3L, CREB3L3, ZNF362, FGF4, TEX22, NR5A1, SOX11, ITIH1, GPX3, C5orf46, PABPC4, ACP2, EAF2, ELL3, TYR,
NFIL3, PAX9, PCYOX1, LIMK1, AR, MOSMO, RPS24, JARID2, PLOD2, GABRB1, DENND10, ASB1, SEMA4F, ARFIP1, MORN1, PEX11G, GSTA3, ADGRG6, MTTP, DNAJC24, RPL5, MOGAT2, USP1, RFC4, ASCC2,
AMY2B, SH3YL1, MRPL43, DCLRE1B, TM9SF1, SLC35F5, SAMHD1, ART4, FBXO17, RBMX2, GATC, SYNGR3, LSM1, DTX2, OSTC, TEKT1, NIPAL4, REXO2, CIRBP, CPB1, SLC24A1, MCCC2, CHD5, IL10RB, ODF4,
GTF2I, ALDH1L1, SYT5, TMED3, EMC3, CACNA2D1, NYAP1, FAM53A, VPS11, ADAMTS2, CARTPT, SUSD1, USP16, AEBP2, SLC6A18, ANXA13, NATD1, FCRL5, ACCS, HCK, PHF14, TAC3, TEFM, ORMDL3, TOP3B,
SHKBP1, ARPC1B, FOXB1, SELP, ZFYVE27, SMURF1, PGRMC1, CLRN3, STARD3NL, TGM5, SLC30A5, ZNF618, GABRQ, IRF8, RPA3, DUSP29, RPL12, GRN, SPACA4, DBR1, CWC15, FXYD6, KIN, PIK3C2G, FAH,
PODNL1, CISH, HDGFL3, GABRP, TIMP2, MYOZ1, PPCDC, RPL30, MACROH2A1, CLCC1, ALKBH3, ABHD5, TXNDC17, KMT5C, GPN3, LAIR1, ITPRID1, ARG1, MAPKAPK5, CBX5, CCDC8, RHBDD2, TAC1, CDH2, RNASE10,
CRIP3, POLR2H, HOOK3, GOLT1B, UGT2B28, CLDN10, CYB561D2, USP29, CSNK1G2, PCSK1N, AIMP1, DSCAM, MICU2, WDR74, RWDD2A, P4HA2, GDF2, ASB9, COG2, ZNF205, TNK1, HOXD10, SCRG1, DCDC2, BTBD7,
PAX4, RPS25, SEC22A, NUCB2, ANGPTL1, RTCB, NFKB2, DHX34, RPL37A, C3AR1, RFX6, TBC1D10C, UTP14C, MTIF2, MAOA, RAX, AAR2, P2RX3, NPY1R, FBP2, ITLN1, RBM27, YDJC, TMPRSS11A, ARL6,
MRPS18C, BARX2, LGALS2, ZNF112, ING4, EMCN, HGFAC, ARID3A, RPS27L, FSTL5, ZCCHC12, SDS, BBOX1, XPO6, TKT, GZMK, SOFU1, JADE1, RPS10, VAT1, RHOV, MAPKAP1, UBL5, STARD7, TUBG2,
NUP42, BAIAP3, JAG2, ADRB2, FBP1, SLC26A8, CATSPERG, TRIM39, ARSK, ZNF658, CRYBA2, APPBP2, SESN2, LSM14A, ATP8A1, ADISSP, STX3, CFAP68, RBM12, ATP6V0B, ADM, TMEM53, COPG1, RBM11, ZNF395,
SAMSN1, BPIFA2, PLA2G4A, RAD51AP1, RNF139, ZNF2, RBBP9, DDX20

Low expression (561):
FBXL15, ZDHHC3, VRK1, FAR2, GPKOW, PPARGC1B, RTP1, EIF2AK1, HKDC1, CCNO, ATAD2, CYP2C18, NAA30, IL17RE, ALOXE3, CTNNA2, TWIST1, GPBAR1, KRT35, EPC1, PDE6C, SPPL2C, RASL12, CRISP1, SPACA9,
CDK6, TNNT2, P3H2, TMEM220, AGR3, OR13J1, TMEM256, KIF9, STIL, TXLNG, GLCCI1, PNPLA5, MECR, OCA2, TCHHL1, ZNF780A, ZNF800, PTPRU, ZFP62, SRSF9, TRIM8, DUOX1, TMED5, NUP210L, GP2,
PGK2, RAB7A, COQ3, TMEM216, PTPN20, C16orf46, ZNF804A, PEX10, RNF182, PRR29, HARS1, CENPP, TPCN1, PATE2, ANKRD12, QRICH1, NOP10, TICAM2, PRRG2, VAMP7, SKP2, BRSK2, ISG20L2, PCDHA6, LDAF1,
PIGB, BTBD2, HOXC4, GFOD1, MDFIC, SPRY3, DEPDC1B, ZNF438, TUBD1, LZTS1, MITF, OVOS2P, ABHD6, OPA3, CSNK1G3, TEDC2, MMP24, POP7, HELQ, TAF3, TBC1D9, GPHB5, RINT1, RMDN3, SAXO2,
BNIP1, RWDD3, FPGT, CIT, FCAMR, DSTYK, KLF13, MOCOS, DKC1, MYO5C, GRPEL2, DDX4, KDM5C, PTPRS, PACSIN3, ZFP90, DPPA2, LSM14B, C3orf18, SERPINA7, OR51F2, TRPA1, CBLB, GRID2IP, UFM1,
GTF2A1, INIP, KLHDC1, SUPV3L1, NRIP3, SCFD1, CDKN2AIP, NFAM1, GID4, BOLA1, FARP1, PKIB, UMODL1, KCTD6, CCNE1, ERBIN, IFT70B, HNRNPR, TRIM37, SLC6A2, HILPDA, TPPP2, HAS3, LPAR3, CKLF,
MED16, KLF12, ZDHHC8, CEP295, SLC51B, HPS4, CCNG2, PLGRKT, BAG5, ARL13A, BAP1, TAF5L, LBR, DHX16, BRDT, VPS36, DLGAP3, PLEKHG4, AK9, SLC38A9, HOXC12, LATS2, NUP85, UBE2U, RNF4,
PRKD1, ADCY1, UPK1A, CCNA1, CFAP43, NCOA1, LARGE2, ZBTB17, CFL2, LMNB1, PPM1H, DHRS4, TROAP, TSEN54, STK10, ANKEF1, PLEKHG5, GAPDH, SUPT4H1, TP53INP2, TTLL11, ITGB1BP2, DRP2, SCN8A, KCNS2,
C8B, PGS1, NOL10, PPP2R1B, HDX, BTBD1, PDCD2L, PTPN4, PDCD10, RBP2, KRT79, PRSS56, KCTD17, TLCD3A, NLRP4, ZSWIM4, ZDHHC21, MRPL3, HIGD1C, CXXC5, PIP5K1C, RAB10, LY6G5C, TREML2, RABEP1,
COX4I2, KRT75, AFF1, ACBD5, CBX6, TEN1, LIPN, GAB3, NEDD1, CSTF1, POLR3A, FBXW7, LAPTM4B, LCORL, HES2, SYVN1, DDX28, DTX4, GRAMD2A, C4orf36, NGF, STAR, STARD3, C6orf120, AREL1,
PPIG, CFAP53, CPXCR1, DOCK3, CCNY, RNASE6, DDX25, NUP188, CPM, RMC1, MSRB1, NUDT7, SPOPL, MUSK, ZNF354C, LMTK2, TMEM8B, COX20, KLHL42, KIAA1549L, PURB, SLC5A1, GPCPD1, COL4A6, CDK5RAP2,
TEX30, BZW2, PDCD1LG2, GSC, IL1RAPL2, STARD8, CCDC87, EXOC5, PGBD5, CEL, BSN, TMEM98, ATG12, OR11L1, TMC2, LRRC8B, PRKD2, ABO, PACRG, KLRD1, SNX31, TPRG1, DGKE, GTSF1L, EPHA2,
DUSP12, MEX3C, EHBP1, PRPS2, POLDIP2, SH2D6, PTBP3, CCL3L3, SPSB3, SYNJ2, KPNA2, SLC35E2B, JAGN1, RBM26, SCUBE3, NCBP1, MRPL57, CAMK1D, CEP152, LRRIQ3, CRYBG3, ARAP2, GALR3, NCAPD3, PSMD12,
CHM, YBX2, WWP1, CAMTA2, RBM3, TRPV2, NOCT, XAF1, SLC25A40, CPAP, PTCD3, PIRT, TTC39B, DDX49, MFRP, ABRAXAS1, PPP1R3D, UROS, ZMAT4, UNC50, GUCY1A2, RO60, TNS4, MRPL34, FKTN,
ARL4D, MMP25, PLAG1, TBC1D30, PADI1, POLRMT, FNDC10, TSPYL5, CDKN2A, BPIFB2, PILRB, INTS6, KRT12, ZFP37, NAPA, SIGLEC8, ZP3, S100A3, VWA3B, RAB11B, OPRD1, NEK1, PTRH1, HIRA, BUD13,
MRE11, MOB4, PRKAG1, IFT88, PAN2, IFFO1, USP44, NREP, CIMAP1A, RND3, XRCC3, DHX38, MIP, ZBTB37, WDR7, SNCB, MED12, VIRMA, MMP23B, RIMKLA, TAMM41, ZNF471, MBLAC2, EMP2, JADE3,
PDSS2, TSPAN5, TAS2R46, WASF2, EIF1AD, INSC, ATP5MK, TTC9B, ANGPTL6, RNF181, PCCB, FOXK1, TNFSF18, FBXO42, GCFC2, MPHOSPH8, PFN3, INPP5J, CREB3L4, UQCR11, GNPDA2, NOX3, ANXA11, RYR1, SEH1L,
MIDEAS, JMJD6, RUMY1, CEP126, PGP, CHMP2B, NT5M, PTPRE, ATP6V0A1, UQCR10, SNIP1, GNAT3, LOC100129924, PCGF3, TLK2, ZBTB16, PTAR1, FAM8A1, LGI2, C11orf97, FBXL9P, LMAN2, MGST3, KCNK9, TIGAR,
AHCYL1, DPP3, ATP2B2, TRMT2B, OXR1, RHOBTB1, MED23, CFAP45, TBC1D5, POLG, EEF1AKMT1, LOC100652824, SHISA6, MPV17, MEIS2, EIF1AY, SERTAD2, FITM1, ST6GALNAC2, RAB3D, ABHD17A, SCYL3, ATG4C, PTEN, SMC3,
GPATCH1, ANKRD33B, CNIH4, TRIM11, NDUFA8, MGAT5B, ADORA1, HGS, INS, TYW1, NAALADL2, PLPBP, CELSR2, TRIM23, COQ6, E2F8, TENT4A, PAPSS2, GORAB, C5orf52, ARHGEF5, KCNK15, SSPOP, ZNF558, ERCC3,
XKR8, TCEANC2, SMC1A, SCRN3, UBE2G1, ATP5MG, ABCC5, RBPJ, PCDHAC2, PHF21A, PGBD1, GALNT9, RGS7BP, PTER, MAPKAPK2, PBX2, SLC25A53, PLPP7, UBE4B, ARHGEF37, RNFT2, PDCD6, SRR, RASAL2, EIF1AX,
NUDT16L1, TTC34, SMCO2, PATJ, NACC2, BMPR1B, MFAP3L, FIBCD1, AP5S1, MAPK8, C19orf18, PDPK1, ADGRB1, CCDC13, MTPAP, MCU, MYF5, IDE, ULBP1, RNF207, EVI5, TRAPPC8, ZNF341, MCHR1, BRCC3,
ZNF367, GPR151, LDLRAD4, PAQR9, KCNC3, RPS6KA3, PDS5A, CCDC126, PCDHB11, LZTS2, BTBD10

Set: lower basal perifornical nucleus
